GO term: positive regulation of amino acid metabolic process
Species: Rattus norvegicus
Database: Gene Ontology annotations
Description: Any process that activates or increases the frequency, rate or extent of the chemical reactions and pathways involving amino acid.
Identifier: GO:0045764
Synonyms: positive regulation of amino acid metabolism; positive regulation of cellular amino acid metabolic process; up regulation of amino acid metabolic process; up-regulation of amino acid metabolic process; upregulation of amino acid metabolic process
Parent terms: is a regulation of amino acid metabolic process; is a positive regulation of metabolic process
Regulates: positively regulates amino acid metabolic process
Child terms with annotated genes: positive regulation of ornithine catabolic process (1); positive regulation of ammonia assimilation cycle (1)
Aspect: biological process
Evidence codes: IEA electronic annotation; ISO sequence orthology

Genes annotated directly (1):
- Ppm1k (protein phosphatase, Mg2+/Mn2+ dependent, 1K): involved in, IEA; ISO

Further genes annotated to more specific terms (2):
Hnf4a, Nr1h4
